Organism: Homo sapiens
Source: Human Phenotype Ontology gene annotations

Genes with this phenotype in their diseases (1):
- SERPINB7 (serpin family B member 7): palmoplantar keratoderma, Nagashima type (OMIM:615598)

Phenotype: Maceration
A softening and breaking down of skin resulting from prolonged exposure to moisture. Macerated skin becomes soft and wrinkly and takes on a whitish hue.
Identifier: HP:0032007
Synonyms: Maceration of the skin; Skin maceration
Parent terms: is a Abnormal skin morphology
